# WAY-624885

Organism: Homo sapiens
Source: Probes & Drugs

Targets (5):
- ALDH1A1 (aldehyde dehydrogenase 1 family member A1): biochemical pActivity 4.6
- FTL (ferritin light chain): biochemical pActivity 4.55
- GAA (alpha glucosidase): biochemical pActivity 4.3
- KDM4E (lysine demethylase 4E): biochemical pActivity 4.5
- MAPT (microtubule associated protein tau): biochemical pActivity 5.65
